Organism: Rattus norvegicus
Source: miEAA, miRBase Seed family mature

microRNAs (1):
- rno-miR-322-3p

microRNA set: AACAUGA
